Organism: Gallus gallus
Source: Gene Ontology annotations
Aspect: biological process
Evidence codes: IEA electronic annotation

Genes annotated directly (1):
- NUDT15 (nudix hydrolase 15): involved in, IEA

Further genes annotated to more specific terms (1):
- SAMHD1 (SAM and HD domain containing deoxynucleoside triphosphate triphosphohydrolase 1)

GO term: purine deoxyribonucleoside triphosphate catabolic process
The chemical reactions and pathways resulting in the breakdown of purine deoxyribonucleoside triphosphate, a compound consisting of a purine base linked to a deoxyribose sugar esterified with triphosphate on the sugar.
Identifier: GO:0009217
Synonyms: purine deoxyribonucleoside triphosphate breakdown; purine deoxyribonucleoside triphosphate catabolism; purine deoxyribonucleoside triphosphate degradation
Parent terms: is a purine nucleoside triphosphate catabolic process; is a purine deoxyribonucleoside triphosphate metabolic process
Child terms with annotated genes: dGTP catabolic process (2); dATP catabolic process (1)
